Gene set: BL325 (NCOA2)
Species: Homo sapiens
Database: Harmonizome dataset NURSA Protein Complexes
Set type: protein complex
Association: protein-protein complex associations by identification of protein in complex recovered using IP-MS
Measurement: protein complex by immuno-precipitation followed by mass spectrometry

Genes (153):
AADAT ACTG1 ACTG2 ACTL6A ARHGAP1 ATF7IP BTBD10 CALU CCAR2 CCT8 CDC5L CEP164 CFAP46 CLASP2 COX4I1 CPD CYP46A1 DARS1 DCD DDX17 DDX5 DKC1 DNAJC5B DSP DYNC1H1
EEF1A1 EEF1A2 EEF1D EEF1G EIF4A2 EMSY EOMES EPRS1 EXOSC6 FASN FHL3 FLNA GCN1 GEMIN5 GTF2I HDAC1 HNRNPM HNRNPU HRNR HSP90AA1 HSP90AB1 HSPA1B HSPA1L HSPA2 HSPA5
HSPA6 HSPA8 HSPB1 IARS1 KANK2 KARS1 KCTD20 KCTD3 KDM5A KHDRBS1 LAMC3 LARS1 LGALS3 LMNA LZTFL1 MAD1L1 MARS1 MDC1 MIOS MKI67 MYH14 MYH9 NCOA2 NDRG1 NES
NPM1 NUCLEOLIN NUMA1 NUP160 NUP98 OBSCN PARP1 PBRM1 PBXIP1 PCBP1 PCBP2 PCMT1 PER2 PHF12 PHGDH PLEKHM1 PLOD3 POLDIP3 PRCC PRDX1 PTBP1 QARS RAB11A RAB38 RANGAP1
RARS1 RBBP4 RBBP5 RBBP7 RBM39 RFC2 RFC3 RIF1 RPL11 RPL13 RPL7 RPL7A RPL8 RPLP0 RPS3 RPS4X RPS8 RUVBL1 RUVBL2 SEPTIN10 SEPTIN2 SERAC1 SFPQ SHKBP1 SHMT1
SIN3B SMARCC2 SMARCE1 SMC2 SPTAN1 TARDBP TBC1D20 TCOF1 TOP2A TOP2B TP53BP1 TPR TRIM21 TRIP13 TUBA1C TUBA3E TUBB TUBB2A TUBB4B TUBB6 TUBG2 U2AF1 UBA52 UBQLN1 UBQLN4
VIM WRNIP1 ZBTB35
